Disease: early-onset progressive encephalopathy with brain atrophy and spasticity
Species: Xenopus laevis
Database: Alliance of Genome Resources disease annotations
Description: An autosomal recessive intellectual developmental disorder characterized by microcephaly, global developmental delay, hearing loss, truncal hypotonia, appendicular spasticity, and dystonia and/or myoclonus that has material basis in homozygous or compound heterozygous mutation in the TRAPPC12 gene on chromosome 2p25.
Identifier: DOID:0070745
Synonyms: EARLY-ONSET PROGRESSIVE ENCEPHALOPATHY-HEARING LOSS-PONS HYPOPLASIA-BRAIN ATROPHY SYNDROME; PEBAS; PROGRESSIVE CHILDHOOD ENCEPHALOPATHY; TRAPPC12-related condition
Parent terms: is a autosomal recessive intellectual developmental disorder
Evidence codes: IEA electronic annotation

Associated genes (2):
- trappc12.L (trafficking protein particle complex subunit 12 L homeolog): implicated via orthology, IEA based on TRAPPC12 (Hsa)
- trappc12.S (trafficking protein particle complex subunit 12 S homeolog): implicated via orthology, IEA based on TRAPPC12 (Hsa)
